# small Peyer's patches

Organism: Mus musculus
Source: Mouse Genome Informatics, Mammalian Phenotype annotations of single-gene genotypes

reduced size of the protruding lymphoid tissue located on the mucosa of the small intestine that is composed of densely packed B cell follicles

Genes whose perturbation gives this phenotype (30):
- Bcl3 (B cell leukemia/lymphoma 3): Bcl3<tm1Rie>/Bcl3<tm1Rie> PMID:12055593
- Cacnb4 (calcium channel, voltage-dependent, beta 4 subunit): Cacnb4<lh>/Cacnb4<lh> PMID:5037658
- Ccl21a (C-C motif chemokine ligand 21 (serine)): plt/plt PMID:9531599
- Ccr7 (C-C motif chemokine receptor 7): Ccr7<tm1Rfor>/Ccr7<tm1Rfor> PMID:10520991
- Ctnnb1 (catenin beta 1): Ctnnb1<tm1(Nfkbia)Rsu>/Ctnnb1<+> PMID:11585809
- Cxcl13 (C-X-C motif chemokine ligand 13): Cxcl13<tm1Cys>/Cxcl13<tm1Cys> PMID:10917533
- Gcsam (germinal center associated, signaling and motility): Gcsam<tm1.1Rsky>/Gcsam<tm1.1Rsky> PMID:16493007
- Icos (inducible T cell co-stimulator): Icos<tm1Mak>/Icos<tm1Mak> PMID:19915142; Icos<tm1Tkan>/Icos<tm1Tkan> PMID:12853164; Icos<tm1.1Wks>/Icos<tm1.1Wks> PMID:19915142
- Ighm (immunoglobulin heavy constant mu): Ighm<tm1.1(IGH-2)Cog>/Ighm<tm1.1(IGH-2)Cog> PMID:20133609
- Itga4 (integrin alpha 4): Itga4<tm1Mshi>/Itga4<tm1Mshi> PMID:18809756
- Itgb7 (integrin beta 7): Itgb7<tm1Cgn>/Itgb7<tm1Cgn> PMID:8684468; Itgb7<tm1Mshi>/Itgb7<tm1Mshi> PMID:17786243
- Jak3 (Janus kinase 3): Jak3<tm1Ljb>/Jak3<tm1Ljb> PMID:7481767
- Lyn (Lyn proto-oncogene, Src family tyrosine kinase): Lyn<tm1Tya>/Lyn<tm1Tya> PMID:7584145
- Madcam1 (mucosal vascular addressin cell adhesion molecule 1): Madcam1<tm1.2Nwag>/Madcam1<tm1.2Nwag> PMID:19450594
- Nfkb1 (nuclear factor of kappa light polypeptide gene enhancer in B cells 1, p105): Nfkb1<tm1Bal>/Nfkb1<tm1Bal> PMID:12055593
- Nfkb2 (nuclear factor of kappa light polypeptide gene enhancer in B cells 2, p49/p100): Nfkb2<tm1Rsch>/Nfkb2<tm1Rsch> PMID:12055593
- Nfkbia (nuclear factor of kappa light polypeptide gene enhancer in B cells inhibitor, alpha): Nfkbia<tm1.1Smiy>/Nfkbia<tm1.1Smiy> PMID:21333553; Nfkbia<tm1.1Smiy>/Nfkbia<+> PMID:21333553
- Nkx2-3 (NK2 homeobox 3): Nkx2-3<tm1Hha>/Nkx2-3<tm1Hha> PMID:10790368; Nkx2-3<tm1Rph>/Nkx2-3<tm1Rph> PMID:10926756
- Prkcz (protein kinase C, zeta): Prkcz<tm1Jmos>/Prkcz<tm1Jmos> PMID:11684013
- Prkdc (protein kinase, DNA activated, catalytic polypeptide): Prkdc<scid>/Prkdc<scid> PMID:8806787; Prkdc<tm1Gcl>/Prkdc<tm1Gcl> PMID:9990036
- Relb (Relb proto-oncogene, NFKB subunit): Relb<Tg(H2-K1/GH1)106Bri>/Relb<+> PMID:12810685
- Rgs1 (regulator of G-protein signaling 1): Rgs1<tm1Jhk>/Rgs1<tm1Jhk> PMID:15199133
- Rigi (RNA sensor RIG-I): Rigi<tm1Zgwg>/Rigi<tm1Zgwg> PMID:17893708
- Runx1 (runt related transcription factor 1): Runx1<tm3Itan>/Runx1<tm3Itan> PMID:21178013
- Sppl2a (signal peptide peptidase like 2A): Sppl2a<tm1Basc>/Sppl2a<tm1Basc> PMID:23267015
- Tcra (T cell receptor alpha chain): Tcra<tm1Mjo>/Tcra<tm1Mjo> PMID:1604321
- Tnf (tumor necrosis factor): Tnf<tm1Gkl>/Tnf<tm1Gkl> PMID:15832287; Tnf<tm1Ljo>/Tnf<tm1Ljo> PMID:15832287; Tnf<tm1Jods>/Tnf<tm1Jods> PMID:9368616
- Tnfrsf11a (tumor necrosis factor receptor superfamily, member 11a, NFKB activator): Tnfrsf11a<tm1Imx>/Tnfrsf11a<tm1Imx> PMID:10500098
- Tnfsf11 (tumor necrosis factor (ligand) superfamily, member 11): Tnfsf11<tm1Ywc>/Tnfsf11<tm1Ywc> PMID:22836362; Tnfsf11<tm1Pngr>/Tnfsf11<tm1Pngr> PMID:9950424
- Tox (thymocyte selection-associated high mobility group box): Tox<tm1.1Kay>/Tox<tm1.1Kay> PMID:20818394

Identifier: MP:0008135
Synonyms: decreased Peyer's patch size; reduced Peyer's patch size
Parent terms: is a abnormal Peyer's patch size
